PLCL2 (Homo sapiens): relations recorded in curated interaction databases

PLCL2 interacts with C11orf52 (BioGRID) [PMID 34079125]; CASP1 (IntAct/BioGRID) [PMID 28514442, 33961781]; DSCAML1 (IntAct/BioGRID) [PMID 12421765]; FGFR3 (IntAct) [PMID 32814053]; GSN (IntAct) [PMID 32814053]; HRAS (IntAct) [PMID 32814053]; KRAS (BioGRID) [PMID 34079125]; MTHFS (IntAct/BioGRID) [PMID 28514442, 33961781]; NXF1 (BioGRID) [PMID 22658674]; PPIL3 (BioGRID) [PMID 33961781]; PPP1CA (BIND/IntAct/BioGRID/HPRD) [PMID 15231748, 26186194, 27880917, 28514442, 33961781]; PPP1CB (IntAct/BioGRID) [PMID 27880917]; PPP1CC (IntAct/BioGRID) [PMID 26186194, 27880917, 28514442, 33961781]; RNPS1 (HPRD) [PMID 12421765]; SHOC2 (IntAct/BioGRID) [PMID 27173435]; SLC35F5 (IntAct/BioGRID) [PMID 27173435]; TNIK (IntAct) [PMID 31413325]; TNIP2 (BioGRID) [PMID 27609421]; TRAF3IP1 (IntAct) [PMID 31413325]; VIRMA (BioGRID) [PMID 29507755].